microRNA set: cellular response to UV (GO:0034644)
Species: Homo sapiens
Database: miEAA, GO Annotations indirect mature

microRNAs (946):
hsa-let-7a-2-3p, hsa-let-7a-3p, hsa-let-7a-5p, hsa-let-7b-3p, hsa-let-7b-5p, hsa-let-7c-3p, hsa-let-7c-5p, hsa-let-7d-5p, hsa-let-7e-5p, hsa-let-7f-1-3p, hsa-let-7f-2-3p, hsa-let-7f-5p, hsa-let-7g-3p, hsa-let-7g-5p, hsa-let-7i-5p, hsa-miR-1-3p, hsa-miR-100-5p, hsa-miR-101-3p, hsa-miR-103a-3p, hsa-miR-106a-5p, hsa-miR-106b-5p, hsa-miR-107, hsa-miR-10b-5p, hsa-miR-1184, hsa-miR-1185-1-3p,
hsa-miR-1185-2-3p, hsa-miR-1197, hsa-miR-1205, hsa-miR-1206, hsa-miR-1207-5p, hsa-miR-1208, hsa-miR-122-5p, hsa-miR-1224-5p, hsa-miR-1225-3p, hsa-miR-1225-5p, hsa-miR-1227-3p, hsa-miR-1228-3p, hsa-miR-1229-3p, hsa-miR-1229-5p, hsa-miR-1233-5p, hsa-miR-1238-5p, hsa-miR-124-3p, hsa-miR-1245a, hsa-miR-1245b-3p, hsa-miR-1247-3p, hsa-miR-1248, hsa-miR-1249-5p, hsa-miR-1251-5p, hsa-miR-1252-3p, hsa-miR-1253,
hsa-miR-1255b-2-3p, hsa-miR-1257, hsa-miR-125a-3p, hsa-miR-125a-5p, hsa-miR-125b-1-3p, hsa-miR-125b-5p, hsa-miR-126-5p, hsa-miR-1262, hsa-miR-1264, hsa-miR-1272, hsa-miR-1273h-3p, hsa-miR-1273h-5p, hsa-miR-1277-5p, hsa-miR-1279, hsa-miR-128-3p, hsa-miR-1281, hsa-miR-1283, hsa-miR-1285-3p, hsa-miR-1289, hsa-miR-129-1-3p, hsa-miR-129-2-3p, hsa-miR-129-5p, hsa-miR-1294, hsa-miR-1296-3p, hsa-miR-1297,
hsa-miR-1299, hsa-miR-1301-3p, hsa-miR-1303, hsa-miR-1304-3p, hsa-miR-1304-5p, hsa-miR-1305, hsa-miR-130a-3p, hsa-miR-130b-3p, hsa-miR-130b-5p, hsa-miR-132-3p, hsa-miR-1323, hsa-miR-1324, hsa-miR-133a-3p, hsa-miR-133b, hsa-miR-134-5p, hsa-miR-1343-5p, hsa-miR-135a-5p, hsa-miR-135b-5p, hsa-miR-137-3p, hsa-miR-138-1-3p, hsa-miR-139-3p, hsa-miR-140-3p, hsa-miR-140-5p, hsa-miR-141-3p, hsa-miR-142-3p,
hsa-miR-142-5p, hsa-miR-143-5p, hsa-miR-144-3p, hsa-miR-145-5p, hsa-miR-1468-3p, hsa-miR-148a-3p, hsa-miR-148a-5p, hsa-miR-149-3p, hsa-miR-149-5p, hsa-miR-150-3p, hsa-miR-150-5p, hsa-miR-151a-5p, hsa-miR-153-3p, hsa-miR-155-3p, hsa-miR-155-5p, hsa-miR-15a-5p, hsa-miR-15b-5p, hsa-miR-16-1-3p, hsa-miR-16-2-3p, hsa-miR-16-5p, hsa-miR-17-3p, hsa-miR-17-5p, hsa-miR-181a-5p, hsa-miR-181b-5p, hsa-miR-181c-5p,
hsa-miR-181d-5p, hsa-miR-182-5p, hsa-miR-1827, hsa-miR-183-5p, hsa-miR-184, hsa-miR-185-5p, hsa-miR-186-5p, hsa-miR-188-3p, hsa-miR-18a-3p, hsa-miR-18a-5p, hsa-miR-18b-5p, hsa-miR-1909-3p, hsa-miR-1909-5p, hsa-miR-190a-3p, hsa-miR-1910-3p, hsa-miR-1914-3p, hsa-miR-192-5p, hsa-miR-193a-3p, hsa-miR-193b-3p, hsa-miR-194-3p, hsa-miR-194-5p, hsa-miR-195-3p, hsa-miR-195-5p, hsa-miR-196a-3p, hsa-miR-196a-5p,
hsa-miR-196b-5p, hsa-miR-197-3p, hsa-miR-1972, hsa-miR-1976, hsa-miR-19a-3p, hsa-miR-19b-1-5p, hsa-miR-19b-2-5p, hsa-miR-19b-3p, hsa-miR-200a-3p, hsa-miR-200b-3p, hsa-miR-200c-3p, hsa-miR-202-3p, hsa-miR-204-3p, hsa-miR-204-5p, hsa-miR-205-5p, hsa-miR-2054, hsa-miR-208a-3p, hsa-miR-208b-3p, hsa-miR-20a-3p, hsa-miR-20a-5p, hsa-miR-20b-3p, hsa-miR-20b-5p, hsa-miR-21-5p, hsa-miR-2110, hsa-miR-2115-3p,
hsa-miR-2115-5p, hsa-miR-2117, hsa-miR-212-3p, hsa-miR-214-3p, hsa-miR-214-5p, hsa-miR-216a-3p, hsa-miR-216a-5p, hsa-miR-216b-5p, hsa-miR-218-5p, hsa-miR-219a-1-3p, hsa-miR-219a-2-3p, hsa-miR-219b-3p, hsa-miR-221-3p, hsa-miR-221-5p, hsa-miR-222-3p, hsa-miR-222-5p, hsa-miR-223-3p, hsa-miR-2276-3p, hsa-miR-2276-5p, hsa-miR-23a-3p, hsa-miR-23b-3p, hsa-miR-24-3p, hsa-miR-2467-3p, hsa-miR-2467-5p, hsa-miR-25-3p,
hsa-miR-25-5p, hsa-miR-2681-5p, hsa-miR-2682-5p, hsa-miR-26a-1-3p, hsa-miR-26a-5p, hsa-miR-26b-5p, hsa-miR-27a-3p, hsa-miR-27b-3p, hsa-miR-27b-5p, hsa-miR-28-3p, hsa-miR-28-5p, hsa-miR-296-3p, hsa-miR-29a-3p, hsa-miR-29b-2-5p, hsa-miR-29b-3p, hsa-miR-29c-3p, hsa-miR-300, hsa-miR-301a-3p, hsa-miR-301b-3p, hsa-miR-302a-3p, hsa-miR-302a-5p, hsa-miR-302b-3p, hsa-miR-302b-5p, hsa-miR-302c-3p, hsa-miR-302c-5p,
hsa-miR-302d-3p, hsa-miR-302d-5p, hsa-miR-302e, hsa-miR-302f, hsa-miR-3065-5p, hsa-miR-30a-3p, hsa-miR-30a-5p, hsa-miR-30b-3p, hsa-miR-30b-5p, hsa-miR-30c-1-3p, hsa-miR-30c-2-3p, hsa-miR-30c-5p, hsa-miR-30d-3p, hsa-miR-30d-5p, hsa-miR-30e-3p, hsa-miR-30e-5p, hsa-miR-31-5p, hsa-miR-3118, hsa-miR-3120-3p, hsa-miR-3121-3p, hsa-miR-3122, hsa-miR-3123, hsa-miR-3128, hsa-miR-3130-5p, hsa-miR-3133,
hsa-miR-3134, hsa-miR-3135b, hsa-miR-3136-5p, hsa-miR-3138, hsa-miR-3143, hsa-miR-3145-5p, hsa-miR-3150a-3p, hsa-miR-3155a, hsa-miR-3155b, hsa-miR-3157-5p, hsa-miR-3158-5p, hsa-miR-3159, hsa-miR-3160-3p, hsa-miR-3163, hsa-miR-3164, hsa-miR-3165, hsa-miR-3166, hsa-miR-3173-3p, hsa-miR-3175, hsa-miR-3177-5p, hsa-miR-3178, hsa-miR-3179, hsa-miR-3183, hsa-miR-3184-3p, hsa-miR-3184-5p,
hsa-miR-3187-5p, hsa-miR-3189-3p, hsa-miR-3190-3p, hsa-miR-3192-5p, hsa-miR-3194-3p, hsa-miR-3195, hsa-miR-3197, hsa-miR-3198, hsa-miR-32-3p, hsa-miR-32-5p, hsa-miR-3200-3p, hsa-miR-3202, hsa-miR-320a-3p, hsa-miR-320b, hsa-miR-323a-3p, hsa-miR-324-3p, hsa-miR-324-5p, hsa-miR-325, hsa-miR-328-5p, hsa-miR-329-3p, hsa-miR-330-3p, hsa-miR-331-3p, hsa-miR-335-5p, hsa-miR-338-5p, hsa-miR-339-5p,
hsa-miR-33a-3p, hsa-miR-33a-5p, hsa-miR-33b-5p, hsa-miR-340-5p, hsa-miR-342-3p, hsa-miR-34a-3p, hsa-miR-34a-5p, hsa-miR-34b-3p, hsa-miR-34b-5p, hsa-miR-34c-5p, hsa-miR-3529-3p, hsa-miR-3529-5p, hsa-miR-3606-5p, hsa-miR-361-3p, hsa-miR-3613-3p, hsa-miR-3613-5p, hsa-miR-3616-3p, hsa-miR-3617-5p, hsa-miR-362-3p, hsa-miR-3622a-3p, hsa-miR-3622a-5p, hsa-miR-3622b-3p, hsa-miR-3622b-5p, hsa-miR-363-3p, hsa-miR-3652,
hsa-miR-3658, hsa-miR-365a-3p, hsa-miR-365a-5p, hsa-miR-365b-5p, hsa-miR-3666, hsa-miR-367-3p, hsa-miR-3671, hsa-miR-3675-3p, hsa-miR-3679-3p, hsa-miR-3681-3p, hsa-miR-3686, hsa-miR-3689a-3p, hsa-miR-3689b-3p, hsa-miR-3689c, hsa-miR-3689d, hsa-miR-369-3p, hsa-miR-3691-3p, hsa-miR-3691-5p, hsa-miR-3714, hsa-miR-371a-3p, hsa-miR-372-3p, hsa-miR-373-3p, hsa-miR-374a-5p, hsa-miR-374b-3p, hsa-miR-374b-5p,
hsa-miR-374c-3p, hsa-miR-375-3p, hsa-miR-376b-5p, hsa-miR-376c-5p, hsa-miR-377-3p, hsa-miR-377-5p, hsa-miR-378a-3p, hsa-miR-378b, hsa-miR-378c, hsa-miR-378d, hsa-miR-378e, hsa-miR-378f, hsa-miR-378h, hsa-miR-378i, hsa-miR-378j, hsa-miR-379-5p, hsa-miR-381-5p, hsa-miR-383-3p, hsa-miR-383-5p, hsa-miR-3913-5p, hsa-miR-3919, hsa-miR-3924, hsa-miR-3925-5p, hsa-miR-3940-5p, hsa-miR-3941,
hsa-miR-3942-3p, hsa-miR-3942-5p, hsa-miR-3944-5p, hsa-miR-3973, hsa-miR-3976, hsa-miR-410-3p, hsa-miR-412-3p, hsa-miR-421, hsa-miR-422a, hsa-miR-423-3p, hsa-miR-423-5p, hsa-miR-424-5p, hsa-miR-4257, hsa-miR-4263, hsa-miR-4264, hsa-miR-4268, hsa-miR-4271, hsa-miR-4273, hsa-miR-4276, hsa-miR-4279, hsa-miR-4282, hsa-miR-4284, hsa-miR-4286, hsa-miR-4289, hsa-miR-429,
hsa-miR-4294, hsa-miR-4295, hsa-miR-4300, hsa-miR-4306, hsa-miR-4308, hsa-miR-4309, hsa-miR-431-5p, hsa-miR-4310, hsa-miR-4314, hsa-miR-4316, hsa-miR-4318, hsa-miR-4323, hsa-miR-4328, hsa-miR-4330, hsa-miR-4423-3p, hsa-miR-4425, hsa-miR-4426, hsa-miR-4427, hsa-miR-4428, hsa-miR-4430, hsa-miR-4432, hsa-miR-4433b-3p, hsa-miR-4434, hsa-miR-4436b-3p, hsa-miR-4439,
hsa-miR-4447, hsa-miR-4448, hsa-miR-4450, hsa-miR-4451, hsa-miR-4453, hsa-miR-4458, hsa-miR-4465, hsa-miR-4468, hsa-miR-4472, hsa-miR-4475, hsa-miR-4476, hsa-miR-4477b, hsa-miR-4481, hsa-miR-4482-5p, hsa-miR-4484, hsa-miR-4485-5p, hsa-miR-4486, hsa-miR-4496, hsa-miR-4499, hsa-miR-449a, hsa-miR-449b-5p, hsa-miR-449c-5p, hsa-miR-4500, hsa-miR-4505, hsa-miR-4506,
hsa-miR-4507, hsa-miR-4508, hsa-miR-450a-1-3p, hsa-miR-450a-2-3p, hsa-miR-4510, hsa-miR-4511, hsa-miR-4513, hsa-miR-4516, hsa-miR-4517, hsa-miR-451a, hsa-miR-451b, hsa-miR-4521, hsa-miR-4522, hsa-miR-4524a-5p, hsa-miR-4524b-5p, hsa-miR-4525, hsa-miR-4527, hsa-miR-4531, hsa-miR-4533, hsa-miR-4534, hsa-miR-4536-5p, hsa-miR-4538, hsa-miR-454-3p, hsa-miR-455-3p, hsa-miR-455-5p,
hsa-miR-4632-5p, hsa-miR-4635, hsa-miR-4638-3p, hsa-miR-4640-5p, hsa-miR-4641, hsa-miR-4642, hsa-miR-4643, hsa-miR-4644, hsa-miR-4645-3p, hsa-miR-4646-5p, hsa-miR-4647, hsa-miR-4649-3p, hsa-miR-4650-3p, hsa-miR-4650-5p, hsa-miR-4651, hsa-miR-4658, hsa-miR-466, hsa-miR-4660, hsa-miR-4662b, hsa-miR-4665-3p, hsa-miR-4668-3p, hsa-miR-4668-5p, hsa-miR-4670-3p, hsa-miR-4672, hsa-miR-4677-3p,
hsa-miR-4677-5p, hsa-miR-4680-5p, hsa-miR-4682, hsa-miR-4684-5p, hsa-miR-4687-5p, hsa-miR-4690-3p, hsa-miR-4691-3p, hsa-miR-4693-5p, hsa-miR-4696, hsa-miR-4697-3p, hsa-miR-4699-3p, hsa-miR-4701-3p, hsa-miR-4703-5p, hsa-miR-4709-5p, hsa-miR-4710, hsa-miR-4711-5p, hsa-miR-4712-5p, hsa-miR-4720-3p, hsa-miR-4720-5p, hsa-miR-4722-3p, hsa-miR-4722-5p, hsa-miR-4723-3p, hsa-miR-4725-3p, hsa-miR-4726-5p, hsa-miR-4728-3p,
hsa-miR-4728-5p, hsa-miR-4729, hsa-miR-4731-3p, hsa-miR-4731-5p, hsa-miR-4733-3p, hsa-miR-4735-3p, hsa-miR-4736, hsa-miR-4737, hsa-miR-4745-5p, hsa-miR-4751, hsa-miR-4753-3p, hsa-miR-4753-5p, hsa-miR-4758-5p, hsa-miR-4761-5p, hsa-miR-4762-5p, hsa-miR-4763-3p, hsa-miR-4765, hsa-miR-4768-3p, hsa-miR-4771, hsa-miR-4773, hsa-miR-4775, hsa-miR-4777-3p, hsa-miR-4778-5p, hsa-miR-4781-3p, hsa-miR-4782-5p,
hsa-miR-4789-3p, hsa-miR-4789-5p, hsa-miR-4790-3p, hsa-miR-4793-3p, hsa-miR-4795-3p, hsa-miR-4795-5p, hsa-miR-4796-5p, hsa-miR-4797-3p, hsa-miR-4797-5p, hsa-miR-4799-3p, hsa-miR-4799-5p, hsa-miR-4801, hsa-miR-4803, hsa-miR-4804-3p, hsa-miR-484, hsa-miR-485-5p, hsa-miR-486-3p, hsa-miR-487b-3p, hsa-miR-491-3p, hsa-miR-491-5p, hsa-miR-493-3p, hsa-miR-493-5p, hsa-miR-494-3p, hsa-miR-497-5p, hsa-miR-498-5p,
hsa-miR-499a-5p, hsa-miR-499b-3p, hsa-miR-5001-3p, hsa-miR-5002-5p, hsa-miR-5003-3p, hsa-miR-5003-5p, hsa-miR-5004-5p, hsa-miR-5007-3p, hsa-miR-5008-5p, hsa-miR-500a-5p, hsa-miR-5010-5p, hsa-miR-5011-5p, hsa-miR-503-5p, hsa-miR-504-3p, hsa-miR-504-5p, hsa-miR-5047, hsa-miR-505-5p, hsa-miR-506-3p, hsa-miR-508-5p, hsa-miR-5093, hsa-miR-5094, hsa-miR-510-5p, hsa-miR-511-5p, hsa-miR-512-5p, hsa-miR-513b-3p,
hsa-miR-513b-5p, hsa-miR-513c-5p, hsa-miR-514b-5p, hsa-miR-516a-3p, hsa-miR-516a-5p, hsa-miR-516b-3p, hsa-miR-516b-5p, hsa-miR-517-5p, hsa-miR-5186, hsa-miR-5187-3p, hsa-miR-5187-5p, hsa-miR-5189-5p, hsa-miR-518c-3p, hsa-miR-5192, hsa-miR-5193, hsa-miR-5194, hsa-miR-5196-3p, hsa-miR-5197-3p, hsa-miR-5197-5p, hsa-miR-519a-3p, hsa-miR-519b-3p, hsa-miR-519c-3p, hsa-miR-519d-3p, hsa-miR-520a-3p, hsa-miR-520b-3p,
hsa-miR-520c-3p, hsa-miR-520d-3p, hsa-miR-520d-5p, hsa-miR-520e-3p, hsa-miR-520f-3p, hsa-miR-520g-3p, hsa-miR-520h, hsa-miR-524-5p, hsa-miR-526b-3p, hsa-miR-532-5p, hsa-miR-542-3p, hsa-miR-543, hsa-miR-548a-5p, hsa-miR-548ab, hsa-miR-548ad-5p, hsa-miR-548ae-5p, hsa-miR-548aj-5p, hsa-miR-548ak, hsa-miR-548am-5p, hsa-miR-548ap-5p, hsa-miR-548aq-5p, hsa-miR-548ar-5p, hsa-miR-548as-5p, hsa-miR-548at-5p, hsa-miR-548au-3p,
hsa-miR-548au-5p, hsa-miR-548aw, hsa-miR-548ay-5p, hsa-miR-548az-5p, hsa-miR-548b-3p, hsa-miR-548b-5p, hsa-miR-548bb-5p, hsa-miR-548c-3p, hsa-miR-548c-5p, hsa-miR-548d-5p, hsa-miR-548f-5p, hsa-miR-548g-5p, hsa-miR-548h-5p, hsa-miR-548i, hsa-miR-548j-5p, hsa-miR-548n, hsa-miR-548o-3p, hsa-miR-548o-5p, hsa-miR-548t-5p, hsa-miR-548u, hsa-miR-548w, hsa-miR-548x-5p, hsa-miR-548y, hsa-miR-552-5p, hsa-miR-555,
hsa-miR-5571-5p, hsa-miR-5579-5p, hsa-miR-5580-3p, hsa-miR-5580-5p, hsa-miR-5582-3p, hsa-miR-5582-5p, hsa-miR-5584-3p, hsa-miR-5586-3p, hsa-miR-5587-3p, hsa-miR-5588-3p, hsa-miR-5588-5p, hsa-miR-5589-3p, hsa-miR-5589-5p, hsa-miR-559, hsa-miR-5590-3p, hsa-miR-5591-5p, hsa-miR-561-3p, hsa-miR-568, hsa-miR-5680, hsa-miR-5681b, hsa-miR-5682, hsa-miR-5685, hsa-miR-5689, hsa-miR-5692b, hsa-miR-5692c,
hsa-miR-5693, hsa-miR-5696, hsa-miR-5697, hsa-miR-5698, hsa-miR-5702, hsa-miR-5703, hsa-miR-5706, hsa-miR-571, hsa-miR-574-3p, hsa-miR-574-5p, hsa-miR-577, hsa-miR-5787, hsa-miR-580-3p, hsa-miR-582-5p, hsa-miR-583, hsa-miR-584-3p, hsa-miR-585-5p, hsa-miR-586, hsa-miR-590-3p, hsa-miR-595, hsa-miR-598-3p, hsa-miR-599, hsa-miR-601, hsa-miR-603, hsa-miR-605-3p,
hsa-miR-605-5p, hsa-miR-606, hsa-miR-607, hsa-miR-6073, hsa-miR-6077, hsa-miR-6079, hsa-miR-608, hsa-miR-6083, hsa-miR-6086, hsa-miR-6089, hsa-miR-6090, hsa-miR-612, hsa-miR-6125, hsa-miR-6127, hsa-miR-6129, hsa-miR-6130, hsa-miR-6133, hsa-miR-6134, hsa-miR-615-3p, hsa-miR-619-3p, hsa-miR-619-5p, hsa-miR-622, hsa-miR-624-5p, hsa-miR-625-3p, hsa-miR-625-5p,
hsa-miR-628-3p, hsa-miR-630, hsa-miR-633, hsa-miR-635, hsa-miR-638, hsa-miR-641, hsa-miR-642a-5p, hsa-miR-646, hsa-miR-647, hsa-miR-648, hsa-miR-6499-3p, hsa-miR-6501-3p, hsa-miR-6503-5p, hsa-miR-6504-3p, hsa-miR-6506-5p, hsa-miR-6507-3p, hsa-miR-6507-5p, hsa-miR-651-3p, hsa-miR-6511a-5p, hsa-miR-6512-3p, hsa-miR-6512-5p, hsa-miR-6513-5p, hsa-miR-6516-5p, hsa-miR-652-3p, hsa-miR-654-3p,
hsa-miR-655-5p, hsa-miR-660-3p, hsa-miR-661, hsa-miR-663a, hsa-miR-668-5p, hsa-miR-6720-5p, hsa-miR-6722-3p, hsa-miR-6722-5p, hsa-miR-6726-5p, hsa-miR-6727-3p, hsa-miR-6729-3p, hsa-miR-6731-5p, hsa-miR-6734-5p, hsa-miR-6735-5p, hsa-miR-6736-3p, hsa-miR-6736-5p, hsa-miR-6738-5p, hsa-miR-6739-3p, hsa-miR-6747-3p, hsa-miR-6749-3p, hsa-miR-675-5p, hsa-miR-6751-5p, hsa-miR-6752-5p, hsa-miR-6754-3p, hsa-miR-6755-5p,
hsa-miR-6756-5p, hsa-miR-6757-3p, hsa-miR-6760-3p, hsa-miR-6760-5p, hsa-miR-6762-5p, hsa-miR-6763-5p, hsa-miR-6765-3p, hsa-miR-6765-5p, hsa-miR-6766-5p, hsa-miR-6769b-3p, hsa-miR-6770-5p, hsa-miR-6771-3p, hsa-miR-6772-3p, hsa-miR-6774-5p, hsa-miR-6776-5p, hsa-miR-6778-3p, hsa-miR-6778-5p, hsa-miR-6779-3p, hsa-miR-6779-5p, hsa-miR-6780a-5p, hsa-miR-6780b-5p, hsa-miR-6785-5p, hsa-miR-6787-3p, hsa-miR-6788-5p, hsa-miR-6790-5p,
hsa-miR-6791-3p, hsa-miR-6793-3p, hsa-miR-6795-5p, hsa-miR-6796-3p, hsa-miR-6797-5p, hsa-miR-6798-5p, hsa-miR-6799-5p, hsa-miR-6803-5p, hsa-miR-6808-5p, hsa-miR-6809-3p, hsa-miR-6809-5p, hsa-miR-6810-5p, hsa-miR-6814-5p, hsa-miR-6818-5p, hsa-miR-6820-3p, hsa-miR-6825-5p, hsa-miR-6827-5p, hsa-miR-6829-3p, hsa-miR-6830-3p, hsa-miR-6835-5p, hsa-miR-6836-3p, hsa-miR-6838-5p, hsa-miR-6839-5p, hsa-miR-6840-5p, hsa-miR-6841-5p,
hsa-miR-6842-3p, hsa-miR-6842-5p, hsa-miR-6845-5p, hsa-miR-6847-5p, hsa-miR-6849-3p, hsa-miR-6851-5p, hsa-miR-6855-3p, hsa-miR-6856-3p, hsa-miR-6857-3p, hsa-miR-6857-5p, hsa-miR-6860, hsa-miR-6866-5p, hsa-miR-6867-5p, hsa-miR-6870-3p, hsa-miR-6875-3p, hsa-miR-6876-5p, hsa-miR-6878-5p, hsa-miR-6879-5p, hsa-miR-6880-5p, hsa-miR-6882-5p, hsa-miR-6883-5p, hsa-miR-6885-3p, hsa-miR-6885-5p, hsa-miR-6887-5p, hsa-miR-6888-5p,
hsa-miR-6889-3p, hsa-miR-6890-3p, hsa-miR-6891-5p, hsa-miR-6892-3p, hsa-miR-6893-5p, hsa-miR-7-5p, hsa-miR-708-3p, hsa-miR-708-5p, hsa-miR-7106-5p, hsa-miR-7109-5p, hsa-miR-7110-5p, hsa-miR-7112-3p, hsa-miR-7112-5p, hsa-miR-7150, hsa-miR-7156-5p, hsa-miR-7157-5p, hsa-miR-7158-5p, hsa-miR-7160-5p, hsa-miR-7161-5p, hsa-miR-7162-5p, hsa-miR-744-5p, hsa-miR-766-3p, hsa-miR-769-3p, hsa-miR-769-5p, hsa-miR-770-5p,
hsa-miR-7703, hsa-miR-7843-5p, hsa-miR-7849-3p, hsa-miR-7851-3p, hsa-miR-7855-5p, hsa-miR-7856-5p, hsa-miR-7977, hsa-miR-802, hsa-miR-8053, hsa-miR-8066, hsa-miR-8069, hsa-miR-8071, hsa-miR-8073, hsa-miR-8074, hsa-miR-8079, hsa-miR-8082, hsa-miR-8085, hsa-miR-8087, hsa-miR-8485, hsa-miR-873-3p, hsa-miR-874-3p, hsa-miR-875-5p, hsa-miR-877-3p, hsa-miR-877-5p, hsa-miR-887-5p,
hsa-miR-889-5p, hsa-miR-892a, hsa-miR-892b, hsa-miR-9-5p, hsa-miR-920, hsa-miR-924, hsa-miR-92a-1-5p, hsa-miR-92a-2-5p, hsa-miR-92a-3p, hsa-miR-92b-3p, hsa-miR-93-3p, hsa-miR-93-5p, hsa-miR-935, hsa-miR-937-5p, hsa-miR-939-3p, hsa-miR-939-5p, hsa-miR-940, hsa-miR-941, hsa-miR-942-5p, hsa-miR-98-3p, hsa-miR-98-5p
